Organism: Homo sapiens
Source: Harmonizome dataset NURSA Protein Complexes
Set type: protein complex
Association: protein-protein complex associations by identification of protein in complex recovered using IP-MS
Measurement: protein complex by immuno-precipitation followed by mass spectrometry

Genes (376):
ACP6, ACTA1, ACTB, ACTC1, ACTG1, ACTG2, ACTL6A, ACTR1A, AHCTF1, AHNAK, AHSA1, ALDOA, ANLN, ANXA2, ANXA7, AP2B1, API5, APOL2, ARFGAP2, ARHGEF2, ASH1L, ATG14, ATR, ATXN10, BECN1,
BLM, BYSL, CAND1, CAPG, CAPNS1, CCAR1, CCAR2, CCDC88A, CCP110, CCSER2, CCT2, CCT3, CCT4, CCT5, CCT6A, CCT7, CCT8, CDK3, CEP170, CEP55, CEP97, CFAP410, CHD4, CHD8, CKAP5,
CLASP1, CLASP2, CNN2, CNOT1, CNOT9, COPB1, COPS4, COPS5, COPZ1, CSE1L, CSNK1E, CSTA, CTNNA1, CTNNAL1, CTNND1, CTPS1, CUL4A, DCD, DCTN1, DDB1, DDIT4, DDX11, DDX17, DDX19A, DDX39A,
DDX3X, DDX3Y, DDX46, DDX5, DDX52, DDX59, DEPDC7, DES, DGCR8, DIAPH1, DIDO1, DMAP1, DNAJA1, DNM2, DSG1, DSP, DYNC1H1, EEF1A1, EEF1A2, EEF1G, EFHD2, EHBP1L1, EHD4, EIF2S1, EIF3F,
EIF4A1, EIF4A2, EIF4A3, EIF4G1, EIF4G3, ELAVL1, ELOC, ENO1, EP400, EPB41L2, EPRS1, ESRP2, EWSR1, EXOC1, EXOC4, FAM47B, FASN, FASTKD4, FEN1, FIP1L1, FIS1, FLNA, FLYWCH2, GAPDH, GAPVD1,
GATAD2A, GATAD2B, GCN1, GLRX3, GMPS, GTF2I, GTF3C1, GTF3C3, GTSE1, HAT1, HCFC1, HDAC1, HDAC2, HDLBP, HELLS, HLTF, HMOX1, HNRNPH2, HNRNPK, HNRNPM, HNRNPU, HSP90AA1, HSP90AB1, HSP90B1, HSPA1B,
HSPA1L, HSPA2, HSPA5, HSPA6, HSPA8, HSPB1, HSPD1, HUWE1, INTS1, IPO7, IQGAP1, IQGAP3, IRAK4, ITM2A, KCTD1, KHDRBS1, KHSRP, KIF11, KIF13A, KIF22, KIF23, KIF2C, KIFC1, KPNA1, KPNA2,
KPNB1, LDHA, LIN54, LMNA, LRRC40, LTBP1, MACF1, MAD1L1, MAGED2, MATR3, MCRS1, MDN1, MED30, MKI67, MLH1, MSH2, MSH6, MTA1, MTA2, MYH11, MYH9, NACA, NACC1, NAT10, NCAPD3,
NCAPG, NDRG1, NEK1, NELFB, NFRKB, NIBAN2, NMNAT1, NOLC1, NONO, NPM1, NR2C2, NR2F6, NR3C1, NRBF2, NSD3, NUCLEOLIN, NUDC, NUMA1, NUP107, NUP205, NUP93, ORC6, OXSR1, PARP1, PATL1,
PAXIP1, PCBP1, PCBP2, PCBP3, PDCD6IP, PDE3A, PDS5A, PDXDC1, PFKP, PHF3, PHGDH, PIK3C3, PIK3R4, PLIN3, PLOD1, PLOD2, PLOD3, PML, PMS1, PNO1, POLD1, POLDIP3, POLR1C, POLR2H, POU2F3,
PPIL3, PPP1CB, PPP1R14A, PRDX1, PRMT1, PRPF6, PSMA5, PSME3, PTBP1, PTTG2, PUF60, QSER1, RAB33B, RACGAP1, RAD21, RAD50, RAD51AP1, RAD54B, RAN, RANBP2, RANGAP1, RAVER1, RBBP4, RBBP7, RBM14,
RBM39, RCN1, RFC1, RFC2, RFC3, RFC4, RFC5, RFX5, RIC8A, RIF1, RPA2, RPLP0, RPRD2, RPS27A, RPS6KA4, RUVBL1, RUVBL2, RYR1, SCAF8, SEC24C, SEPTIN10, SEPTIN9, SETD1A, SFPQ, SHOC2,
SKP1, SMARCA4, SMARCAD1, SMARCB1, SMARCC2, SMARCD2, SMARCE1, SMC1A, SMC2, SMC3, SMC4, SNRNP200, SP1, SPAG5, SPATA31E1, SRP14, SRP68, SRRM2, STAT3, STAT5B, STIP1, SYMPK, SYNE2, TAF10, TAF5L,
TAF9, TARDBP, TCOF1, TICRR, TKT, TLN1, TMPO, TOP2A, TOP2B, TPR, TRAFD1, TRIM21, TRIM25, TRIM28, TRIP13, TRRAP, TTBK1, TUBA1B, TUBA1C, TUBA3E, TUBA4A, TUBAL3, TUBB, TUBB2A, TUBB4B,
TUBB6, TUBB7P, U2AF1, UBA1, UBA5, UBA52, UBR5, USO1, VIM, VPS52, WIZ, WRNIP1, XPO1, XRCC6, YRDC, YWHAB, YWHAE, YWHAG, YWHAQ, YWHAZ, ZBTB21, ZC3HAV1L, ZFP91, ZNF148, ZNF318,
ZNF727

Set: BL4911 (PML)
